Organism: Mus musculus
Source: MSigDB 2026.2.Mm, Mammalian Phenotype Ontology

Members (70):
Adgrg6, Aga, Agrn, Asah1, Atf2, Atp2b2, Atp7a, Atp8a2, Bdnf, Cacna1a, Cacnb4, Cdk4, Chchd10, Clcn1, Cntn1, Cntnap1, Cycs, Dmrt3, Dnm1, Dst, Dync1h1, Efnb3, Egr2, Elp6, Epha4,
Etv1, Etv4, Frrs1l, Fus, Gal3st1, Galc, Gars1, Gli2, Grid2, Grin2d, Grm1, Htt, Kcnd3, Kcne1, Kcnn2, L1cam, Lama4, Ldb3, Lpin1, Mettl3, Mid1, Myo5a, Ntf3, Ntrk3, Park7,
Pcdha9, Pla2g6, Ppm1l, Prkaa2, Psap, Rnf170, Rora, Rorb, Scn8a, Shc1, Slc12a6, Slc1a4, Slc25a12, Snca, Spg7, Trpc3, Vamp1, Washc4, Zfp106, Zic1

Set: MP_IMPAIRED_LIMB_COORDINATION
reduced ability to organize limb movements to execute complex maneuvers, such as walking
Exact source: MP:0001524
